Organism: Homo sapiens
Source: MSigDB 2026.2.Hs, GO molecular function

Members (6):
DMWD, TANK, TIFAB, VCP, WDR20, WDR48

Gene list: GOMF_DEUBIQUITINASE_ACTIVATOR_ACTIVITY
deubiquitinase activator activity
Exact source: GO:0035800
